# cyclic-nucleotide phosphodiesterase activity

Organism: Xenopus laevis
Source: Gene Ontology annotations
Aspect: molecular function
Evidence codes: IEA electronic annotation

Catalysis of the reaction: a nucleoside cyclic phosphate + H2O = a nucleoside phosphate.

Genes annotated directly: enables, IEA (8):
- pde7a.L (phosphodiesterase 7A L homeolog)
- pde7b.S (phosphodiesterase 7B S homeolog)
- pde10a.L (phosphodiesterase 10A L homeolog)
- pde3b.S (phosphodiesterase 3B S homeolog)
- pde7b.L (phosphodiesterase 7B L homeolog)
- pde10a.S (phosphodiesterase 10A S homeolog)
- pde3b.L (phosphodiesterase 3B L homeolog)
- pde7a.S (phosphodiesterase 7A S homeolog)

Further genes annotated to more specific terms (18):
pde1a.L, pde1b.S, pde6h.L, pde8a.S, pde4a.S, pde9a.S, pde6g.S, pde8a.L, pde4b.S, pde11a.S, cnp.L, cnp.S, pde5a.S, pde6b.L, pde6h.S, pde4c.S, pde6a.L, pde4b.L

Identifier: GO:0004112
Parent terms: is a phosphoric diester hydrolase activity
Child terms with annotated genes: 2',3'-cyclic-nucleotide 3'-phosphodiesterase activity (2); 3',5'-cyclic-nucleotide phosphodiesterase activity (24)
